Organism: Caenorhabditis elegans
Source: WormEnrichr library Anatomic Associations WormBase 2018
Set type: genes associated with an anatomical structure

Genes (38):
unc-83, cwn-1, cye-1, daf-3, egl-18, daf-12, ceh-20, plx-1, eor-2, ref-2, lin-39, lpr-1, unc-73, hlh-3, psa-3, ets-4, let-70, mig-5, nhr-25, qua-1, unc-40, vab-15, eor-1, let-502, dpy-19,
mab-5, elt-3, apr-1, pry-1, hbl-1, cul-2, nhr-40, unc-6, mir-57, lin-17, egl-20, dpy-7, plx-2

Gene set: P11(WBbt:0004410)
